Organism: Homo sapiens
Source: Enrichr library Rare Diseases GeneRIF ARCHS4 Predictions
Set type: genes associated with a disease
Resource: https://www.ncbi.nlm.nih.gov/gene/about-generif

Genes (200):
APOC4, PON1, CPN1, GCGR, ORM1, SLC10A1, C3P1, MST1P2, C3, SLC22A1, INHBC, C8A, ABCG8, APOM, ABCG5, MBL2, PRSS3, SMLR1, GNMT, APOH, QPCT, MST1, SEC16B, VTN, FTCD,
FGG, CFB, HRG, APOC4-APOC2, GCKR, PIPOX, APOC2, ACSM5, AFM, SLC38A3, HGD, C2, APOC3, MLXIPL, SERPINA10, CYP4A11, BHMT2, TFR2, ELL2, SLC7A2, CPB1, CPE, SERPIND1, RP11-903H12.5, RIN2,
RNF128, PNLIPRP1, FMO3, ACSM2A, MASP2, CFHR3, CFHR5, CYP8B1, CELA2A, ITIH1, ANGPTL3, PNLIPRP2, TM4SF5, NAA20, C4A, ITIH2, HMGCS2, HPN, CYP2E1, MAN1A1, CEL, SERPINF2, CD99, HAO1, CYP27A1,
ABCC6, APOF, SLC13A5, A1CF, GPX3, C8B, CTRB1, DEPP1, SERPINA7, FGB, PAH, TM4SF4, TMPRSS6, AHSG, CELA3A, SLC22A7, DPYS, ADH6, HP, SERPINC1, ITIH4, ANG, PEMT, SARDH, SAA4,
GSTA1, PRSS2, CFI, APCS, SLC30A8, PLG, HPX, IGFALS, CUZD1, SSR4, GJB1, SLC38A4, C5, AGXT, RBP4, PRSS1, MAT1A, SERPINA5, CELA3B, ELAPOR1, CPA1, HPR, ASGR1, ACSM2B, TTR,
CYP2C9, CFC1, SDS, SERPINA4, CFHR1, CFHR2, PROC, GP2, AMBP, RP11-407N17.3, SCGN, CYP2C8, F10, F11, SERPINA11, FMO5, SERPINA3, CELA2B, UGT1A4, ITIH3, SERPINA1, HSD17B6, F5, CPA2, C4BPA,
APOA2, ORM2, AGT, PRODH2, PGLYRP2, RGN, CHGB, GLYCTK, ARG1, PDZK1, PRSS3P2, GC, HNF4A, RNASE4, HPD, CYSTM1, UROC1, KNG1, SLC2A2, SCG5, HGFAC, TMEM176B, AMY2A, G6PC1, AADAC,
F12, TF, ALB, GCG, KCNK16, PLA2G1B, APOA5, RP4-608O15.3, A1BG, APOC1, UGT2B10, CPB2, APOE, F2, FGL1, NR0B2, FGA, CYP2D6, ADH1A, ADH4, TMEM176A, REG3G, ASGR2, ACOX2, PCSK2

Gene list: Stuart factor deficiency congenital
